Set: 20158880-ST-c
Species: Homo sapiens
Database: Harmonizome dataset GeneSigDB Published Gene Signatures
Study: PMID:20158880
Link: http://genesigdb.org/genesigdb/signaturedetail.jsp?signatureId=20158880-ST-c
Set type: PubMedID
Association: gene-PubMedID associations by PubMedID of publication reporting gene signature
Measurement: association by data aggregation

Genes (15):
- PPP1R1B (protein phosphatase 1 regulatory inhibitor subunit 1B)
- IKZF3 (IKAROS family zinc finger 3)
- ZPBP2 (zona pellucida binding protein 2)
- MIEN1 (migration and invasion enhancer 1)
- STAC2 (SH3 and cysteine rich domain 2)
- TCAP (titin-cap)
- PGAP3 (post-GPI attachment to proteins phospholipase 3)
- NEUROD2 (neuronal differentiation 2)
- RPL19 (ribosomal protein L19)
- GRB7 (growth factor receptor bound protein 7)
- GSDMB (gasdermin B)
- PNMT (phenylethanolamine N-methyltransferase)
- FBXL20 (F-box and leucine rich repeat protein 20)
- ERBB2 (erb-b2 receptor tyrosine kinase 2)
- MED1 (mediator complex subunit 1)
